Organism: Homo sapiens
Source: Human Protein Atlas

Genes (188):
CHPF, CIBAR2, DCC, DERL3, DPEP1, ENSG00000278263, FBXO16, FKBP11, IGHA1, IGHA2, IGHD3-10, IGHD3-16, IGHD3-22, IGHD3-3, IGHD3-9, IGHG1, IGHG2, IGHG3, IGHG4, IGHJ1, IGHJ2, IGHJ3, IGHJ4, IGHJ5, IGHJ6,
IGHV1-18, IGHV1-2, IGHV1-24, IGHV1-3, IGHV1-45, IGHV1-46, IGHV1-58, IGHV1-69, IGHV1-69D, IGHV1OR15-1, IGHV1OR15-9, IGHV1OR21-1, IGHV2-26, IGHV2-5, IGHV2-70, IGHV3-11, IGHV3-13, IGHV3-15, IGHV3-16, IGHV3-20, IGHV3-21, IGHV3-23, IGHV3-30, IGHV3-33, IGHV3-35,
IGHV3-38, IGHV3-43, IGHV3-48, IGHV3-49, IGHV3-53, IGHV3-64, IGHV3-66, IGHV3-7, IGHV3-72, IGHV3-73, IGHV3-74, IGHV3OR15-7, IGHV3OR16-10, IGHV3OR16-12, IGHV3OR16-13, IGHV3OR16-17, IGHV3OR16-8, IGHV3OR16-9, IGHV4-28, IGHV4-30-2, IGHV4-34, IGHV4-39, IGHV4-4, IGHV4-59, IGHV4-61,
IGHV4OR15-8, IGHV5-51, IGHV6-1, IGHV7-81, IGHV8-51-1, IGKC, IGKJ1, IGKJ2, IGKJ3, IGKJ4, IGKJ5, IGKV1-12, IGKV1-16, IGKV1-17, IGKV1-27, IGKV1-33, IGKV1-37, IGKV1-39, IGKV1-5, IGKV1-6, IGKV1-8, IGKV1-9, IGKV1D-12, IGKV1D-16, IGKV1D-33,
IGKV1D-37, IGKV1D-39, IGKV1D-42, IGKV1D-8, IGKV1OR2-108, IGKV2-24, IGKV2-28, IGKV2-30, IGKV2-40, IGKV2D-24, IGKV2D-28, IGKV2D-29, IGKV2D-30, IGKV2D-40, IGKV3-11, IGKV3-15, IGKV3-20, IGKV3-7, IGKV3D-11, IGKV3D-15, IGKV3D-20, IGKV3D-7, IGKV3OR2-268, IGKV4-1, IGKV5-2,
IGKV6-21, IGKV6D-21, IGKV6D-41, IGLC1, IGLC2, IGLC3, IGLC7, IGLJ1, IGLJ2, IGLJ3, IGLJ6, IGLJ7, IGLV1-36, IGLV1-40, IGLV1-44, IGLV1-47, IGLV1-50, IGLV1-51, IGLV10-54, IGLV11-55, IGLV2-11, IGLV2-14, IGLV2-18, IGLV2-23, IGLV2-33,
IGLV2-8, IGLV3-1, IGLV3-10, IGLV3-16, IGLV3-19, IGLV3-21, IGLV3-25, IGLV3-27, IGLV3-32, IGLV3-9, IGLV4-3, IGLV4-60, IGLV4-69, IGLV5-37, IGLV5-45, IGLV6-57, IGLV7-43, IGLV7-46, IGLV8-61, IL5RA, JCHAIN, JSRP1, MEI1, MZB1, NLRP14,
PDK1, PRDX4, PYCR1, RAB3B, SCAMP5, SDC1, SMPDL3B, SPAG4, SSR4, TAS1R3, TRIM55, VPREB1, XBP1

Gene class: Spleen - Plasma cells (cell type enriched in tissue)
